GO term: hypoxanthine phosphoribosyltransferase activity
Species: Mus musculus
Database: Gene Ontology annotations
Description: Catalysis of the reaction: IMP + diphosphate = hypoxanthine + 5-phospho-alpha-D-ribose 1-diphosphate.
Identifier: GO:0004422
Parent terms: is a purine phosphoribosyltransferase activity
Aspect: molecular function
Evidence codes: IBA biological aspect of ancestor; IDA direct assay; IEA electronic annotation; IMP mutant phenotype; ISO sequence orthology

Genes annotated directly (1):
- Hprt1 (hypoxanthine phosphoribosyltransferase 1): enables, IMP (occurs in astrocyte; occurs in cerebral cortex) PMID:10037486; IMP (part of IMP salvage) PMID:10037486; IMP (part of AMP salvage; has input hypoxanthine) PMID:10037486; IDA PMID:1235912; 24 more
